# NONHSAG020581

Organism: Homo sapiens
Source: miEAA, NPInter mature

microRNAs (2):
- hsa-miR-216a-3p
- hsa-miR-223-3p
